ubiquitin-dependent protein catabolic process via the multivesicular body sorting pathway
Drosophila melanogaster, Gene Ontology annotations

The chemical reactions and pathways resulting in the breakdown of a protein or peptide covalently tagged with ubiquitin, via the multivesicular body (MVB) sorting pathway; ubiquitin-tagged proteins are sorted into MVBs, and delivered to a lysosome/vacuole for degradation.

Identifier: GO:0043162
Synonyms: ubiquitin-dependent protein breakdown via the multivesicular body pathway; ubiquitin-dependent protein catabolic process via the MVB pathway; ubiquitin-dependent protein catabolism via the MVB pathway; ubiquitin-dependent protein degradation via the multivesicular body pathway
Parent terms: is a ubiquitin-dependent protein catabolic process
Child terms with annotated genes: protein transport to vacuole involved in ubiquitin-dependent protein catabolic process via the multivesicular body sorting pathway (21)
Aspect: biological process
Evidence codes: IBA biological aspect of ancestor; IEA electronic annotation; IMP mutant phenotype; ISS sequence or structural similarity

Genes annotated directly (12):
- CG10435 (uncharacterized protein): involved in, IEA; IBA
- lsn (larsen): involved in, IMP PMID:19132102; IMP PMID:19571114
- Vps2 (Vacuolar protein sorting 2): involved in, IMP PMID:19571114
- Vps4 (Vacuolar protein sorting 4): involved in, IMP PMID:19194501; IBA
- Vsp37A (Vacuolar protein sorting 37A): involved in, ISS; IBA
- ALiX (ALG-2 interacting protein X): involved in, ISS
- Vps37B (Vacuolar protein sorting 37B): involved in, IBA
- Vps25 (Vacuolar protein sorting 25): involved in, IMP PMID:19132102; IMP PMID:19571114
- Vps20 (Vacuolar protein sorting 20): involved in, IMP PMID:19571114
- Vps28 (Vacuolar protein sorting 28): involved in, IMP PMID:19571114
- shrb (shrub): involved in, IMP PMID:19571114
- Vps36 (Vacuolar protein sorting 36): involved in, IMP PMID:19132102; IEA

Further genes annotated to more specific terms (11):
TSG101 Vps60 Stam CHMP2B CG5498 Hrs mop Mvb12 Chmp1 Vps24 Vta1
